Organism: Drosophila melanogaster
Source: GTRD 18.06
Method: at least one ChIP-seq meta-cluster of the factor in the promoter, -1000 to +100 bp from the transcription start site

Bound genes (298):
Ac13E Alp12 amon Ank2 aos aph-1 ASPP asRNA:CR43257 asRNA:CR44429 asRNA:CR45827 Bacc bbg Bem46 beta4GalNAcTB bowl bru2 brwl bves C1GalTA Cad89D CadN CAH3 CAP CBP CG10165
CG10338 CG10383 CG10602 CG11041 CG11151 CG11309 CG11357 CG1142 CG11964 CG12316 CG12643 CG12935 CG13082 CG13085 CG13390 CG13501 CG14100 CG14434 CG15172 CG15431 CG1632 CG1635 CG17075 CG17121 CG17294
CG18428 CG18622 CG1888 CG2246 CG2772 CG2816 CG2930 CG31650 CG31807 CG31871 CG31886 CG32115 CG32243 CG32512 CG32767 CG34038 CG34056 CG34417 CG3655 CG42353 CG42524 CG42694 CG4297 CG43116 CG43658
CG44000 CG44001 CG45064 CG45065 CG4586 CG4914 CG5098 CG5611 CG5693 CG5757 CG5758 CG5910 CG6178 CG6330 CG7330 CG7369 CG7632 CG7694 CG7849 CG8034 CG8419 CG9471 CG9522 CG9784 CG9815
CG9921 chas Chd1 chif CHMP2B Cht7 cmb Cnep1r2 cnn Cpsf100 cry ct DCP2 Dic1 dnc Doa Dpit47 dpr14 Dsp1 Dus2 E(spl)mdelta-HLH E(z) E23 east ed
eIF2Bbeta eIF4EHP Elp6 Ent2 Exn FBgn0019643 FBgn0028336 FBgn0259700 FBgn0264816 FBgn0265180 FBgn0265191 Fbxl4 Fhos fliI fray fru FucTB fws fzr Gapdh2 gce Golgin97 Gprk2 GrlHz gro
grp GstT4 Hers Hexo2 Hpf1 Hsp27 ITP jar js Kah Kal1 l(1)G0320 l(2)k09848 l(3)04053 Lamtor3 lncRNA:CR31044 lncRNA:CR32636 lncRNA:CR34335 lncRNA:CR42657 lncRNA:CR42794 lncRNA:CR43704 lncRNA:CR43716 lncRNA:CR43963 lncRNA:CR44091 lncRNA:CR44149
lncRNA:CR44222 lncRNA:CR44339 lncRNA:CR44619 lncRNA:CR44651 lncRNA:CR44655 lncRNA:CR44713 lncRNA:CR44723 lncRNA:CR44810 lncRNA:CR44867 lncRNA:CR44936 lncRNA:CR45306 lncRNA:CR45478 loco lola lolal Lpin Mal-A5 mamo mars Mcad MED15 MFS10 mgl mid mir-2491
mir-2496 mlt mnd mrt Msp300 Msr-110 mthl5 Mtl MYPT-75D ND-75 ND-ASHI nej Nepl19 Nepl20 NK7.1 numb nw org-1 osp out p38a papi Pax pbl Pde11
pdgy Pgk ph-p pico PIG-K PIG-Q pigs PNPase pod1 Poxm prage Ptpmeg2 puc px qsm RapGAP1 rdgC Reg-5 Reph rgn RluA-1 Rme-8 Rnp4F RpS28b salm
scaRNA:MeU5-C46 scat SCOT sea Setd3 sgg sha shn sick Sk2 SLC5A11 sls snoRNA:Psi18S-1347a sNPF Snx21 spidey spri Sptr Sqor Stt3A stumps stv sty swa Syx4
tacc Tcs5 Tgi Timp Tina-1 tmod Trmt6 tRNA:Gln-TTG-2-1 trol Tsp42El Tsp5D tty tutl twz tyn U2af50 Ugalt unc-5 Wdr37 wtrw yin yip2 Zasp52

Factor: salr (spalt-related)
